Disease: nephrogenic diabetes insipidus
Species: Homo sapiens
Database: Alliance of Genome Resources disease annotations
Description: A diabetes insipidus that is characterized by a complete or partial resistance of the kidneys to vasopressin (ADH).
Identifier: DOID:12387
Synonyms: acquired nephrogenic diabetes insipidus; ADH-Resistant Diabetes Insipidus; Congenital Nephrogenic Diabetes Insipidus; Diabetes Insipidus Renalis; NDI; vasopressin-resistant diabetes insipidus
Parent terms: is a kidney disease; is a diabetes insipidus
Child terms with annotated genes: X-linked nephrogenic diabetes insipidus (1); nephrogenic diabetes insipidus type 2 (1)
Evidence codes: IAGP association of genotype and phenotype; IDA direct assay; IEA electronic annotation; IMP mutant phenotype

Associated genes (12):
- GRN (granulin precursor): implicated via orthology, IEA based on Grn (Mmu)
- UOX (urate oxidase (pseudogene)): implicated via orthology, IEA based on Uox (Mmu)
- AQP3 (aquaporin 3 (Gill blood group)): implicated via orthology, IEA based on Aqp3 (Mmu)
- AQP2 (aquaporin 2): implicated via orthology, IEA based on Aqp2 (Mmu) | marker via orthology, IEA based on Aqp2 (Rno) | implicated, IDA PMID:19585583; IAGP PMID:16845277; IMP PMID:18653713; 6 more
- RNF40 (ring finger protein 40): marker via orthology, IEA based on Rnf40 (Rno)
- CLCNKA (chloride voltage-gated channel Ka): implicated via orthology, IEA based on Clcnka (Mmu)
- SIRT1 (sirtuin 1): implicated via orthology, IEA based on Sirt1 (Mmu)
- SLC4A4 (solute carrier family 4 member 4): implicated via orthology, IEA based on Slc4a4 (Rno)
- AVPR2 (arginine vasopressin receptor 2): implicated, IAGP PMID:17020465; IAGP PMID:17941907; IAGP PMID:18489790; 3 more | implicated via orthology, IEA based on Avpr2 (Mmu)
- CLCNKB (chloride voltage-gated channel Kb): implicated via orthology, IEA based on Clcnka (Mmu)
- SCNN1A (sodium channel epithelial 1 subunit alpha): implicated via orthology, IEA based on Scnn1a (Rno)
- STIM1 (stromal interaction molecule 1): implicated via orthology, IEA based on Stim1 (Rno)
